Relations of Homo sapiens RNF167 in curated interaction databases, through Pathway Commons

RNF167 interacts with A4GNT (IntAct/BioGRID) [PMID 26186194, 28514442, 33961781]; ACTA1 (IntAct/BioGRID) [PMID 23414517]; AFG3L2 (IntAct/BioGRID) [PMID 23414517]; AP3S1 (IntAct/BioGRID) [PMID 28514442, 33961781]; APEX1 (BioGRID) [PMID 28986522]; ATP2A1 (IntAct/BioGRID) [PMID 23414517]; B4GAT1 (IntAct/BioGRID) [PMID 28514442, 33961781]; CAPN3 (IntAct/BioGRID) [PMID 23414517]; CASTOR1 (BioGRID) [PMID 33594058]; CCDC59 (IntAct/BioGRID) [PMID 17353931]; CD1A (BioGRID) [PMID 33961781]; CDC34 (BioGRID) [PMID 33650289]; CHRNA4 (BioGRID) [PMID 33961781]; EEA1 (IntAct) [PMID 23353890]; GRIA2 (BioGRID) [PMID 33650289]; HFE (BioGRID) [PMID 33961781]; HLA-DPA1 (IntAct/BioGRID) [PMID 28514442, 33961781]; HSPA1A (BioGRID) [PMID 32687490]; HSPA1B (BioGRID) [PMID 32687490]; HSPA7 (BioGRID) [PMID 32687490]; IL17RC (BioGRID) [PMID 33961781]; KLRC1 (BioGRID) [PMID 33961781]; KLRC3 (BioGRID) [PMID 33961781]; LAMP1 (BioGRID) [PMID 35271311]; LGALS3 (IntAct/BioGRID) [PMID 28514442, 33961781].
RNF167 interacts with MAGEA8 (BioGRID) [PMID 33961781]; MYH7 (IntAct/BioGRID) [PMID 23414517]; PHYH (IntAct) [PMID 17353931]; PON2 (BioGRID) [PMID 26186194, 33961781]; RAB7A (BioGRID) [PMID 35887194]; RNF13 (IntAct/BioGRID) [PMID 28514442, 33961781]; SESN2 (BioGRID) [PMID 35114100]; SLC22A18 (BioGRID) [PMID 16314844]; SRPRB (IntAct/BioGRID) [PMID 26186194, 28514442, 33961781]; SUMO1 (IntAct/BioGRID) [PMID 23414517]; TMPRSS11B (IntAct/BioGRID) [PMID 28514442, 33961781]; TTN (IntAct/BioGRID) [PMID 23414517]; UBE2A (BioGRID) [PMID 33650289]; UBE2B (BioGRID) [PMID 33650289]; UBE2C (BioGRID) [PMID 33650289]; UBE2D1 (IntAct/BioGRID) [PMID 16314844, 19690564, 33650289, 35114100]; UBE2D2 (IntAct/BioGRID) [PMID 19690564, 29643511, 33650289, 35114100, 35887194]; UBE2D3 (IntAct/BioGRID) [PMID 19690564, 33650289]; UBE2D4 (IntAct/BioGRID) [PMID 19690564, 33650289]; UBE2E1 (IntAct/BioGRID) [PMID 16314844, 19690564, 23414517, 33650289, 35114100]; UBE2E3 (IntAct/BioGRID) [PMID 19690564, 23414517, 33650289]; UBE2G2 (BioGRID) [PMID 33650289]; UBE2K (IntAct/BioGRID) [PMID 19549727, 32814053, 33650289]; UBE2M (IntAct) [PMID 17353931]; UBE2N (IntAct/BioGRID) [PMID 19690564, 33650289].
RNF167 interacts with UBE2T (BioGRID) [PMID 33650289]; UBE2W (IntAct/BioGRID) [PMID 19690564, 33650289, 33961781].